intrinsic apoptotic signaling pathway by p53 class mediator (GO:0072332)
Rattus norvegicus, miEAA, GO Annotations indirect mature

microRNAs (5):
rno-miR-181a-5p, rno-miR-30a-5p, rno-miR-30b-5p, rno-miR-30c-5p, rno-miR-34a-5p
